Organism: Homo sapiens
Source: Rat Genome Database disease ontology annotations
Evidence codes: IAGP association of genotype and phenotype; IEP expression pattern

Genes annotated directly (4):
- ACVR1 (activin A receptor type 1): sexual dimorphism, IAGP PMID:32641001
- ANAPC2 (anaphase promoting complex subunit 2): IEP PMID:29332228
- COL18A1 (collagen type XVIII alpha 1 chain): IAGP from OMIM; IAGP from ClinVar PMID:12415512; IAGP from ClinVar PMID:25741868; 1 more
- MYRF (myelin regulatory factor): IAGP PMID:36129575

Disease: primary angle-closure glaucoma
An angle-closure glaucoma characterized by closure of the anterior chamber angle by an intrinsic defect such that aqueous outflow is blocked and the intraocular pressure becomes inappropriately elevated leading to optic nerve damage and visual field loss. Primary angle-closure glaucoma has symptom progressive peripheral vision loss, decreased vision, and pain, redness, and headache in acute cases. Primary angle closure glaucoma can be caused by anatomically narrow angle, defects in the trabecular meshwork, and iris abnormalities. Primary angle-closure glaucoma has a strong genetic component.
Identifier: DOID:1405
Synonyms: HEREDITARY GLAUCOMA, PRIMARY CLOSED-ANGLE; PCAG; primary closed-angle glaucoma
Parent terms: is a angle-closure glaucoma
